low alcohol preference
Rattus norvegicus, Rat Genome Database, Mammalian Phenotype annotations

decreased predilection to ingest alcohol over other substances

Identifier: MP:0012042
Parent terms: is a abnormal alcohol consumption

Genes whose perturbation gives this phenotype (2):
- Ghsr (growth hormone secretagogue receptor): PMID:30456835
- Oprl1 (opioid related nociceptin receptor 1): PMID:27562376
